quinol-cytochrome-c reductase activity
Macaca mulatta, Gene Ontology annotations

Enables the transfer of a solute or solutes from one side of a membrane to the other according to the reaction: a quinol + 2 Fe(III)-cytochrome c = a quinone + 2 Fe(II)-cytochrome c + 2 H+(out).

Identifier: GO:0008121
Parent terms: is a electron transfer activity; is a proton transmembrane transporter activity; is a oxidoreduction-driven active transmembrane transporter activity; is a oxidoreductase activity, acting on diphenols and related substances as donors; is a active monoatomic ion transmembrane transporter activity
Aspect: molecular function
Evidence codes: IBA biological aspect of ancestor; IEA electronic annotation

Genes annotated directly (5):
- UQCRFS1 (ubiquinol-cytochrome c reductase, Rieske iron-sulfur polypeptide 1): enables, IEA
- LOC705178 (cytochrome b-c1 complex subunit Rieske, mitochondrial): enables, IEA
- LOC700087: enables, IEA
- CYC1 (cytochrome c1): enables, IBA
- CYTB (cytochrome b): contributes to, IBA | enables, IEA
